HOXA10 (homeobox A10)
Homo sapiens, TFLink, small-scale evidence

Targets (16):
- BHLHE22 (basic helix-loop-helix family member e22): inferred by curator [TRRUST]; PMID 29087512, 17350963
- CDKN1C (cyclin dependent kinase inhibitor 1C): inferred by curator [TRRUST]; PMID 15749785, 29087512
- EMX2 (empty spiracles homeobox 2): inferred by curator [TRED, TRRUST]; PMID 15126568, 15494461, 12482956, 17202159, 29087512, 17350963
- HOXA10 (homeobox A10): electrophoretic mobility shift assay [HTRI]; PMID 22900683, 16580301
- ID2 (inhibitor of DNA binding 2): inferred by curator [TRRUST]; PMID 29087512, 20565746
- IGFBP1 (insulin like growth factor binding protein 1): inferred by curator [TRED, TRRUST]; PMID 17202159, 15200677, 29087512, 20478621
- IL11 (interleukin 11): inferred by curator [TRRUST]; PMID 29087512, 20478621
- IL15 (interleukin 15): inferred by curator [TRRUST]; PMID 29087512, 20478621
- ITGB3 (integrin subunit beta 3): inferred by curator [TRED, TRRUST]; PMID 17202159, 29087512, 11875117
- KLF9 (KLF transcription factor 9): inferred by curator [TRRUST]; PMID 29087512, 20463357
- LYL1 (LYL1 basic helix-loop-helix family member): inferred by curator [TRRUST]; PMID 19608273, 29087512
- MYCN (MYCN proto-oncogene, bHLH transcription factor): inferred by curator [TRRUST]; PMID 29087512, 21261500
- PHGDH (phosphoglycerate dehydrogenase): inferred by curator [TRRUST]; PMID 29087512, 19778996
- SNAI1 (snail family transcriptional repressor 1): inferred by curator [TRRUST]; PMID 29087512, 16424022
- TP53 (tumor protein p53): inferred by curator [TRRUST]; PMID 29087512, 21993662
- WT1 (WT1 transcription factor): inferred by curator [TRRUST]; PMID 23888944, 19017365, 29087512
